Gene set: PMC9936149-Table 1.docx-0-ABL1 ABL1
Species: Homo sapiens
Database: Enrichr library Rummagene kinases
Study: PMC9936149
Set type: gene sets mined from supplementary tables of open-access papers
Resource: https://rummagene.com/

Genes (101):
- ARID1A (AT-rich interaction domain 1A)
- BARD1 (BRCA1 associated RING domain 1)
- EMSY (EMSY transcriptional repressor, BRCA2 interacting)
- BTK (Bruton tyrosine kinase)
- ARFRP1 (ARF related protein 1)
- CCNE1 (cyclin E1)
- CARM1 (coactivator associated arginine methyltransferase 1)
- BCL11A (BCL11 transcription factor A)
- CDKN1B (cyclin dependent kinase inhibitor 1B)
- AXIN2 (axin 2)
- BCL6 (BCL6 transcription repressor)
- BRIP1 (BRCA1 interacting DNA helicase 1)
- BAX (BCL2 associated X, apoptosis regulator)
- BAP1 (BRCA1 associated deubiquitinase 1)
- CALR (calreticulin)
- ALK (ALK receptor tyrosine kinase)
- BCORL1 (BCL6 corepressor like 1)
- CDK4 (cyclin dependent kinase 4)
- ASXL1 (ASXL transcriptional regulator 1)
- AIP (AHR interacting HSP90 co-chaperone)
- BUB1 (BUB1 mitotic checkpoint serine/threonine kinase)
- ATRX (ATRX chromatin remodeler)
- CBL (Cbl proto-oncogene)
- BLCAP (BLCAP apoptosis inducing factor)
- CDKN2B (cyclin dependent kinase inhibitor 2B)
- AURKB (aurora kinase B)
- CDKN1C (cyclin dependent kinase inhibitor 1C)
- BBC3 (BCL2 binding component 3)
- BRAF (B-Raf proto-oncogene, serine/threonine kinase)
- CCND3 (cyclin D3)
- AXIN1 (axin 1)
- CDK5 (cyclin dependent kinase 5)
- AR (androgen receptor)
- BUB1B (BUB1 mitotic checkpoint serine/threonine kinase B)
- BCL10 (BCL10 immune signaling adaptor)
- CEBPA (CCAAT enhancer binding protein alpha)
- CDK6 (cyclin dependent kinase 6)
- CDC42 (cell division cycle 42)
- BRCA1 (BRCA1 DNA repair associated)
- ACVR1 (activin A receptor type 1)
- AXL (AXL receptor tyrosine kinase)
- BRD4 (bromodomain containing 4)
- BUB3 (BUB3 mitotic checkpoint protein)
- CD79B (CD79b molecule)
- CDKN2C (cyclin dependent kinase inhibitor 2C)
- ABL2 (ABL proto-oncogene 2, non-receptor tyrosine kinase)
- CENPA (centromere protein A)
- ARID2 (AT-rich interaction domain 2)
- CBFB (core-binding factor subunit beta)
- B2M (beta-2-microglobulin)
- ARID5B (AT-rich interaction domain 5B)
- CARD11 (caspase recruitment domain family member 11)
- CCND2 (cyclin D2)
- ASXL2 (ASXL transcriptional regulator 2)
- BLM (BLM RecQ like helicase)
- CHD4 (chromodomain helicase DNA binding protein 4)
- BIRC3 (baculoviral IAP repeat containing 3)
- CD79A (CD79a molecule)
- CD274 (CD274 molecule)
- ARAF (A-Raf proto-oncogene, serine/threonine kinase)
- CD276 (CD276 molecule)
- CDKN2A (cyclin dependent kinase inhibitor 2A)
- CASP8 (caspase 8)
- APC (APC regulator of Wnt signaling pathway)
- AKT3 (AKT serine/threonine kinase 3)
- BRD3 (bromodomain containing 3)
- CDH1 (cadherin 1)
- CDC25C (cell division cycle 25C)
- BIRC5 (baculoviral IAP repeat containing 5)
- CCND1 (cyclin D1)
- BABAM1 (BRISC and BRCA1 A complex member 1)
- CDK7 (cyclin dependent kinase 7)
- CDK1 (cyclin dependent kinase 1)
- CDC73 (cell division cycle 73)
- BCL2L2 (BCL2 like 2)
- BTG1 (BTG anti-proliferation factor 1)
- CDKN1A (cyclin dependent kinase inhibitor 1A)
- ATR (ATR checkpoint kinase)
- AURKA (aurora kinase A)
- ACVR1B (activin A receptor type 1B)
- ATM (ATM serine/threonine kinase)
- BCL2 (BCL2 apoptosis regulator)
- ALOX12B (arachidonate 12-lipoxygenase, 12R type)
- BCOR (BCL6 corepressor)
- CDK9 (cyclin dependent kinase 9)
- CDK2 (cyclin dependent kinase 2)
- BLK (BLK proto-oncogene, Src family tyrosine kinase)
- AKT1 (AKT serine/threonine kinase 1)
- ANKRD11 (ankyrin repeat domain 11)
- BCL2L11 (BCL2 like 11)
- CDK8 (cyclin dependent kinase 8)
- BRCA2 (BRCA2 DNA repair associated)
- AKT2 (AKT serine/threonine kinase 2)
- BMPR1A (bone morphogenetic protein receptor type 1A)
- CDK12 (cyclin dependent kinase 12)
- AMER1 (APC membrane recruitment protein 1)
- CHD2 (chromodomain helicase DNA binding protein 2)
- AGO2 (argonaute RISC catalytic component 2)
- CHD3 (chromodomain helicase DNA binding protein 3)
- ARID1B (AT-rich interaction domain 1B)
- BCL2L1 (BCL2 like 1)
